# cerebral subcortex

Organism: Homo sapiens
Source: Harmonizome dataset TISSUES Text-mining Tissue Protein Expression Evidence Scores
Set type: tissue
Association: protein-tissue associations from automated text-mining of biomedical literature
Measurement: association by text-mining

That part of the brain substance underlying the cerebral cortex. (BRENDA Tissue and Enzyme Source Ontology, BTO_0002858)

Genes (62):
SLC4A10, SLC4A8, TLE6, SEMA5B, NLRP5, SCX, PADI6, SCYL1, PAOX, MAP2, ALDH1B1, LDB1, SCGN, SLC8A2, SP6, DNTT, ALDH3A2, SP8, RELN, NPEPPS, ACSL1, NRF1, SLC17A8, FUT7, CALB1,
NRCAM, SGMS1, ALDH1A1, MBP, PPARGC1A, NDUFB11, GFAP, STS, MAP1B, TFAM, ALDH2, XRCC6, ODC1, CASQ1, CTTN, CASQ2, FUS, STX2, KMT2A, FLNA, LRP5, MAPT, PC, SLC17A7, SLC17A6,
CA1, CRYAB, SLC1A3, ASRGL1, SMUG1, TAC1, P2RX7, PIGA, ANPEP, PLAT, NOG, SULT2A1
